cyclin E1-CDK2 complex (GO:0097134)
Gallus gallus, miEAA, GO Annotations indirect mature

microRNAs (1):
- gga-miR-103-3p
